# Bothnia retinal dystrophy

Organism: Danio rerio
Source: Alliance of Genome Resources disease annotations
Evidence codes: IEA electronic annotation; TAS traceable author statement

A fundus dystrophy that is characterized by early onset of night blindness and decreased visual acuity that progresses to blindness in early adulthood, has material basis in mutation in RLBP1 gene.

Associated genes (2):
- rlbp1a (retinaldehyde binding protein 1a): implicated, TAS (zh8) PMID:34668483 | implicated via orthology, IEA based on RLBP1 (Hsa), Rlbp1 (Mmu)
- rlbp1b (retinaldehyde binding protein 1b): implicated via orthology, IEA based on RLBP1 (Hsa), Rlbp1 (Mmu)

Identifier: DOID:0050683
Synonyms: Vasterbotten dystrophy
Parent terms: is a fundus dystrophy; is a Hereditary Eye Diseases
